Transcription factor: Hoxc13 (homeobox C13)
Species: Mus musculus
Database: TransmiR v3, ChIP-seq

Level 1: binding at a predicted promoter (163):
mmu-mir-879, mmu-mir-3069, mmu-mir-759, mmu-mir-7666, mmu-mir-1955, mmu-mir-12204, mmu-mir-676, mmu-mir-33, mmu-mir-5127, mmu-mir-3063, mmu-mir-1839, mmu-mir-770, mmu-let-7f-1, mmu-mir-5098, mmu-mir-5709, mmu-mir-6384, mmu-mir-30e, mmu-mir-6935, mmu-mir-7041, mmu-mir-8112, mmu-mir-340, mmu-mir-706, mmu-mir-3074-1, mmu-let-7a-2, mmu-mir-7655,
mmu-mir-12202, mmu-mir-12182, mmu-mir-29a, mmu-mir-6348, mmu-mir-100, mmu-mir-335, mmu-mir-3113, mmu-mir-682, mmu-mir-1933, mmu-mir-7005, mmu-mir-92a-1, mmu-mir-26a-2, mmu-mir-128-1, mmu-mir-8111, mmu-mir-29b-1, mmu-mir-106a, mmu-mir-7659, mmu-mir-7216, mmu-mir-3078, mmu-mir-6411, mmu-mir-574, mmu-mir-6954, mmu-mir-3572, mmu-mir-12179, mmu-mir-124b,
mmu-mir-3535, mmu-mir-12195, mmu-mir-7675, mmu-mir-196b, mmu-mir-5625, mmu-mir-7687, mmu-mir-6896, mmu-mir-12201, mmu-mir-1906-1, mmu-mir-708, mmu-mir-7670, mmu-mir-873b, mmu-mir-546, mmu-mir-504, mmu-mir-6997, mmu-mir-6537, mmu-mir-707, mmu-mir-196a-2, mmu-let-7f-2, mmu-mir-3080, mmu-mir-450a-2, mmu-mir-542, mmu-mir-450b, mmu-mir-7688, mmu-mir-6363,
mmu-mir-103-1, mmu-mir-1945, mmu-mir-5114, mmu-mir-6995, mmu-mir-7051, mmu-mir-717, mmu-mir-125b-1, mmu-mir-344g, mmu-mir-1956, mmu-mir-6906, mmu-mir-1942, mmu-mir-7686, mmu-mir-6412, mmu-mir-7a-2, mmu-mir-12196, mmu-mir-466i, mmu-mir-1960, mmu-mir-1983, mmu-mir-128-2, mmu-mir-6419, mmu-mir-5124b, mmu-mir-3103, mmu-mir-1951, mmu-mir-21c, mmu-mir-138-2,
mmu-mir-669n, mmu-mir-5129, mmu-mir-693, mmu-mir-449c, mmu-mir-450a-1, mmu-mir-384, mmu-mir-19b-1, mmu-mir-703, mmu-mir-10a, mmu-mir-6400, mmu-mir-17, mmu-mir-6394, mmu-mir-6950, mmu-mir-1191a, mmu-let-7a-1, mmu-mir-7219, mmu-mir-350, mmu-mir-7014, mmu-mir-1941, mmu-mir-449a, mmu-mir-219c, mmu-mir-7049, mmu-mir-219a-1, mmu-mir-3062, mmu-mir-3569,
mmu-mir-130a, mmu-mir-5104b, mmu-mir-7230, mmu-mir-5125, mmu-mir-98, mmu-mir-6418, mmu-mir-872, mmu-mir-3099, mmu-mir-204, mmu-mir-30c-1, mmu-mir-18a, mmu-mir-692-2, mmu-mir-466f-4, mmu-mir-19a, mmu-mir-20a, mmu-mir-3084-2, mmu-mir-6928, mmu-mir-9b-2, mmu-mir-486a, mmu-mir-3083, mmu-mir-449b, mmu-let-7d, mmu-mir-7689, mmu-mir-6347, mmu-mir-124-1,
mmu-mir-6992, mmu-mir-7061, mmu-mir-202, mmu-mir-1962, mmu-mir-130c, mmu-mir-690, mmu-mir-6934, mmu-mir-6340, mmu-mir-124-2, mmu-mir-101c, mmu-mir-126a, mmu-mir-6406, mmu-mir-1895

Level 2: binding at a promoter supported by high-throughput data (29):
mmu-let-7c-1, mmu-mir-10b, mmu-mir-125b-2, mmu-mir-181a-2, mmu-mir-181b-2, mmu-mir-1897, mmu-mir-219a-2, mmu-mir-301a, mmu-mir-3064, mmu-mir-5124a, mmu-mir-615, mmu-mir-6369, mmu-mir-6402, mmu-mir-6541, mmu-mir-6769b, mmu-mir-684-1, mmu-mir-688, mmu-mir-6930, mmu-mir-6956, mmu-mir-6987, mmu-mir-7006, mmu-mir-7060, mmu-mir-7067, mmu-mir-721, mmu-mir-760,
mmu-mir-7652, mmu-mir-7661, mmu-mir-8098, mmu-mir-99a
